Organism: Xenopus tropicalis
Source: Gene Ontology annotations
Aspect: molecular function
Evidence codes: IBA biological aspect of ancestor; IEA electronic annotation

Genes annotated directly (2):
- tpst1: enables, IEA; IBA
- tpst2: enables, IEA; IBA

GO term: protein-tyrosine sulfotransferase activity
Catalysis of the reaction: 3'-phosphoadenosine 5'-phosphosulfate + protein tyrosine = adenosine 3',5'-bisphosphate + protein tyrosine-O-sulfate.
Identifier: GO:0008476
Synonyms: protein-tyrosine sulphotransferase activity
Parent terms: is a sulfotransferase activity; is a catalytic activity, acting on a protein
